Organism: Homo sapiens
Source: Probes & Drugs

Targets (30):
- AMPC: biochemical pActivity 4.3
- APEX1 (apurinic/apyrimidinic endodeoxyribonuclease 1): biochemical pActivity 4.45
- BLM (BLM RecQ like helicase): biochemical pActivity 4.7
- CNR1 (cannabinoid receptor 1): inhibitor; biochemical pActivity 4.53; cellular pActivity 5.96
- CNR2 (cannabinoid receptor 2): biochemical pActivity 4.51
- CYP1A2 (cytochrome P450 family 1 subfamily A member 2): biochemical pActivity 4.8
- CYP2C19 (cytochrome P450 family 2 subfamily C member 19): biochemical pActivity 4.7
- CYP2C9 (cytochrome P450 family 2 subfamily C member 9): biochemical pActivity 4.5
- CYP3A4 (cytochrome P450 family 3 subfamily A member 4): biochemical pActivity 4.5
- FFP: biochemical pActivity 4.05
- FTL (ferritin light chain): biochemical pActivity 4.75
- GMNN (geminin DNA replication inhibitor): biochemical pActivity 4.9
- GPR119 (G protein-coupled receptor 119): agonist; biochemical pActivity 5.85; cellular pActivity 5.66
- GPR55 (G protein-coupled receptor 55): agonist; biochemical pActivity 6.38
- HSP90AA1 (heat shock protein 90 alpha family class A member 1): biochemical pActivity 5.12
- KMT2A (lysine methyltransferase 2A): biochemical pActivity 4.65
- LEF: biochemical pActivity 5.0
- LMNA (lamin A/C): biochemical pActivity 4.93
- MAPT (microtubule associated protein tau): biochemical pActivity 4.5
- MEN1 (menin 1): biochemical pActivity 4.65
- NFKB1 (nuclear factor kappa B subunit 1): biochemical pActivity 6.95
- NFO: biochemical pActivity 4.75
- PF3D7_1443900: biochemical pActivity 5.03
- POLB (DNA polymerase beta): biochemical pActivity 4.5
- PPARA (peroxisome proliferator activated receptor alpha): agonist; biochemical pActivity 6.92; cellular pActivity 6.82
- PPARD (peroxisome proliferator activated receptor delta): cellular pActivity 5.96
- SIRT6 (sirtuin 6): biochemical pActivity 5.51
- TRPV1 (transient receptor potential cation channel subfamily V member 1): biochemical pActivity 7.4; cellular pActivity 5.74
- TRPV2 (transient receptor potential cation channel subfamily V member 2): cellular pActivity 5.51
- TSHR (thyroid stimulating hormone receptor): biochemical pActivity 4.85

Compound: Oleic monoethanolamide
